Stat5a (signal transducer and activator of transcription 5A) (part 6 of 7)
Mus musculus, UniBind robust binding sites

Method: ChIP-seq peaks with a well-placed motif match, within 1000 bases of a transcription start site; from most of the collection's experiments

Genes with a site, most supported first, continued:
H2ac19 ENSMUSG00000106587 Gm20633 H3c14 ENSMUSG00000064796 Terc Hjv Lix1l Pias3 Phgdh Hsd3b2 Hsd3b3 Hsd3b1 Tbx15 Man1a2 ENSMUSG00000106227 Ttf2 Bcas2 ENSMUSG00000088016 Gm29560 2010016I18Rik Gm43071 Lamtor5 Ahcyl1 ENSMUSG00000106426
ENSMUSG00000049231 ENSMUSG00000105961 Sort1 Gm43097 ENSMUSG00000105509 Dbt Slc35a3 Dpyd Rwdd3 A730020M07Rik Abcd3 Fabp2 Gm43011 Gm25501 Larp7 Zgrf1 Tifa Enpep 6330410L21Rik Aimp1 Tbck Gm23196 Gm43254 ENSMUSG00000097031 Gm16559
Adh5 Stpg2 Pdlim5 Gm15540 Clca3a2 Gm43408 2410004B18Rik Dnase2b Uox Gm43573 Gm42647 Gm10287 Miga1 Gm40182 Gm25757 1810013D15Rik Plag1 Chchd7 Ubxn2b Cyp7a1 Chd7 ENSMUSG00000084215 Cfap418 ENSMUSG00000106355 Esrp1
ENSMUSG00000081884 Gem Pdp1 1700123M08Rik ENSMUSG00000080359 Gm11823 Slc26a7 Wwp1 Tstd3 Gm11903 ENSMUSG00000087049 Slc35a1 Gm26084 Arhgef39 Fam221b Tmem8b ENSMUSG00000099252 Glipr2 Polr1e Fbxo10 ENSMUSG00000093185 Stra6l Anp32b Galnt12 Col15a1
Tgfbr1 Alg2 Sec61b Gm26424 Baat Aldob Smc2 Smc2os Slc44a1 Gm12506 ENSMUSG00000082613 Tmem245 Epb41l4b Or2k2 Ecpas Susd1 Snx30 Hdhd3 Trim32 Gm11266 Ttc39b Ccdc171 Cntln Mllt3 Gm12631
Mir31 Cdkn2a ENSMUSG00000084624 Cyp2j9 Cyp2j5 Patj ENSMUSG00000076294 Dock7 Atg4c Cachd1 C8b Pcsk9 Tmem61 Echdc2 Zyg11b Tut4 Zfyve9 Rnf11 Skint9 Gm12830 Cmpk1 Faah ENSMUSG00000086417 Rpl36-ps8 Klf17
Hyi Med8 Szt2 Gm12857 Slc2a1 AU022252 ENSMUSG00000089588 Ago1 5730409E04Rik Zscan20 Phc2 Iqcc Khdrbs1 Spocd1 Tinagl1 Serinc2 Fabp3 ENSMUSG00000073752 Rcc1 Tent5b Kdf1 Nr0b2 Gpatch3 Dhdds Cd52
Extl1 Man1c1 Runx3 Srsf10 Rap1gapos Pla2g2c Ubxn10 Micos10 Mrto4 Emc1 ENSMUSG00000086960 Padi2 Casp9 Gm13059 Gm13081 Tnfrsf1b Zfp268 Mad2l2 Fbxo2 Angptl7 Exosc10 Dffa Gm16188 Gm13067 Ca6
Gm23405 Thap3 Plekhg5 ENSMUSG00000098385 Ttc34 Pank4 Tmem240 1500002C15Rik Cdk6 Gm42435 Pex1 Rbm48 Abcb1a Crot ENSMUSG00000099209 Gm37153 Gm15611 ENSMUSG00000105300 Speer4d ENSMUSG00000096832 Klhl7 Tmub1 ENSMUSG00000105858 Asb10 Nub1
Kmt2c Xrcc2 Actr3b Rbm33 ENSMUSG00000106229 Ost4 Fosl2 ENSMUSG00000081618 Letm1 Gm43791 Lrpap1 4930478P22Rik Afap1 H2af-ps1 Bloc1s4 Gm43701 Mrfap1 Man2b2 Nkx3-2 Cd38 Tapt1 Gm42984 Clrn2 Lap3 Pi4k2b
Gm42481 Pgcka1 Rell1 ENSMUSG00000097640 ENSMUSG00000106205 ENSMUSG00000107362 Gm43004 Gm43323 Gm43772 Gm15949 Atp8a1 Gm5108 Guf1 ENSMUSG00000107291 Gnpda2 Gm43717 Slain2 ENSMUSG00000052154 ENSMUSG00000107272 Rasl11b Chic2 Clock Gm7467 Hopx ENSMUSG00000106783
Rest Igfbp7 Ugt2b1 Ugt2b35 Ugt2b36 Ugt2b37 Gm21049 Rufy3 Adamts3 Albfm1 Gm43086 Uso1 Cfap299 Prkg2 Hnrnpdl Enoph1 Wdfy3 ENSMUSG00000106492 Arhgap24 1700016H13Rik Hsd17b13 Pkd2 Abcg3 Tgfbr3 Glmn
Rpap2 Gm26692 ENSMUSG00000105421 4930428O21Rik Gm43592 Rpl5 Gm9850 ENSMUSG00000104904 Gm42518 Atp5me ENSMUSG00000118523 Zfp932 ENSMUSG00000097863 Zfp605 ENSMUSG00000098599 Usp30 Gm42913 Gltp 4930515G01Rik Pop5 ENSMUSG00000081282 Gm43637 Gm3786 Tbx3 Sdsl
Sds Drc10 Oas2 Rpl6 Mapkapk5 Acad10 Brap Gm42866 Tctn1 Setd1b Hpd Bcl7a ENSMUSG00000087336 B3gnt4 ENSMUSG00000106261 Arl6ip4 Gm43752 Aacs Stx2 Sumf2 Chchd2l2 Sbds Clip2 Gm42884 Limk1
Rasa4 Prkrip1 Cldn15 Trip6 Tfr2 ENSMUSG00000089783 Gm43645 Gal3st4 Pdgfa 6330403L08Rik Gm42424 Gm43195 Lfng Foxk1 ENSMUSG00000097559 Ints15 Gm42501 Gm15708 Trrap Smurf1 Cyp3a25 Cdk8 ENSMUSG00000104845 Urad D5Ertd605e
Slc7a1 ENSMUSG00000107271 Gm20488 Gm15997 B3glct Stard13 ENSMUSG00000106779 Gm37883 Gm44250 Gm20619 Gm27018 ENSMUSG00000097669 Thsd7a Samtor Gpr85 Gm15473 Fam3c Slc13a1 Gm22267 Fscn3 Hilpda Garin1a Ccdc136 ENSMUSG00000092956 Kcp
ENSMUSG00000097137 Smkr-ps Mir29a Gm43800 ENSMUSG00000106873 Fam180a Gm7463 Trim24 Atp6v0a4 1700025N23Rik Tmem178b Gm26833 5830405F06Rik Trbv13-1 Pip Tas2r144 Gstk1 Gm44284 Cntnap2 Zfp282 Rarres2 Gimap8 Gm7932 Gsdme Spmip4
ENSMUSG00000118645 ENSMUSG00000098536 Gm4872 Creb5 Wipf3 ENSMUSG00000108081 Lsm5 ENSMUSG00000108260 Abcg2 Gprin3 E230016M11Rik Gadd45a Gm42889 Igkv2-137 ENSMUSG00000104819 Gm23346 Smyd1 St3gal5 Gm45051 Gm37969 Gm20383 Gm15864 Slc4a5 ENSMUSG00000107926 Gm43955
Nat8f4 Nat8b-ps Gm44089 Pcyox1 Gm28719 Pcbp1 Gm44369 Gata2 Eefsec ENSMUSG00000107561 Ruvbl1 ENSMUSG00000097730 Gm44204 Uroc1 Gm44117 Gm44236 Gm44123 Ccdc174 Gm44712 Rbsn Kbtbd8 ENSMUSG00000085413 ENSMUSG00000088699 Gm23234 Ppp4r2
Rpl36-ps12 Gm44101 Gt(ROSA)26Sor Mtmr14 Atp2b2 Hrh1 Gm17482 Gm44079 Rpl32 Snora7a Mbd4 Ift122 Gm44103 Ankrd26 Gm43916 Usp18 Slc6a13 A2m Mug7-ps Lpcat3 Mir141 Gm29008 Atn1 Gm45234 Spsb2
ENSMUSG00000055818 Mlf2 Mir7045 Iffo1 Gm44487 Fgf23 Tigar ENSMUSG00000056771 Rhno1 BC035044 BC064078 Clec2d Gm47861 Gm44243 Klrk1 Klrc2 Klra2 Bcl2l14 Gm43952 Gprc5a Fam234b Gm44401 H2aj Mgp Pde6h
Eps8 Plekha5 Slco1a1 Etnk1 ENSMUSG00000087852 ENSMUSG00000087277 4930479D17Rik Mrps35 Tmtc1 Etfbkmt Lair1 Zfp583 Zfp773 Zfp551 1810019N24Rik Slc27a5 Obox4-ps1 Crxos Bicra Inafm1 Gm45508 Arhgap35 Gm44589 Hif3a Psg16
Dmwd Eml2 Mir330 Bcam Gm26600 ENSMUSG00000097215 Cyp2t4 Gm52980 Timm50 ENSMUSG00000077711 Pak4 Rasgrp4 Ggn Psmd8 Zfp30 ENSMUSG00000109467 Rbm42 Gm29439 Fxyd1 Lgi4 Lsm14a ENSMUSG00000086184 Cebpa Gm45091 Ccne1
Gm44573 Gm44992 Zfp976 Gm45197 Klk1b4 Ptov1 ENSMUSG00000109111 Fcgrt Mir150 Mir7055 Lin7b Bax 0610005C13Rik ENSMUSG00000110357 ENSMUSG00000109602 Lmtk3 Kdelr1 Gm45674 Saa4 ENSMUSG00000087298 Ldha Gm2788 Fancf Gm44718 Gm27252
E030018B13Rik ENSMUSG00000108620 Gm44719 Mir6416 Nsmce3 Tars3 Snrpa1 Lrrk1 Synm ENSMUSG00000086628 ENSMUSG00000108821 ENSMUSG00000108812 Chd2 Gm44738 Mfge8 ENSMUSG00000108460 Kif7 Mesp1 Gm45203 Furin Crtc3 Wdr73 Gm44967 Tm6sf1 Efl1
Saxo2 ENSMUSG00000109383 Il16 ENSMUSG00000097016 ENSMUSG00000109341 Fah Gm44751 Tmem135 Gm44995 Ccdc83 ENSMUSG00000054061 Ndufc2 Myo7a Neu3 Lipt2 Kcne3 Pgm2l1 Gm44545 Gm45313 Or51d1 Apbb1 Hpx Dnhd1 Olfml1 Ppfibp2
Lmo1 Rnf141 Zbed5-ps Cyp2r1 Gm32676 Tmc7 Gde1 Gprc5b Pdzd9 ENSMUSG00000108935 Lcmt1 Katnip Gtf3c1 Lat Spns1 Tbx6 Tlcd3b Gm44856 Kif22 Qprt Itgal Zfp747l1 Srcap Ctf1 Tgfb1i1
ENSMUSG00000084964 ENSMUSG00000077283 Gm44647 Pstk Chst15 Gm10584 ENSMUSG00000109137 Uros Bccip D7Ertd443e 5830432E09Rik ENSMUSG00000110115 Fuom Mtg1 Or13s1-ps1 Cyp2e1 Ifitm1 Gm45299 Ano9 Ptdss2 Irf7 Cdhr5 Pidd1 Polr2l Mob2
ENSMUSG00000109936 Igf2 Osbpl5 Ppfia1 Smim38 Tpcn2 Gm44776 Cers4 ENSMUSG00000109056 Tnfsf13b Gm32540 ENSMUSG00000084783 Spaca7b F10 ENSMUSG00000107531 Arhgef10 Xkr5 ENSMUSG00000109938 ENSMUSG00000097042 Gpat4 ENSMUSG00000103925 Gm45237 ENSMUSG00000088176 Pomk Gm45266
Rab11fip1 Got1l1 Pofut3 Nrg1 ENSMUSG00000109869 ENSMUSG00000110015 Gm45301 Lonrf1 Micu3 Cnot7 Fgl1 F11 Pdlim3 Ccdc110 Casp3 Primpol Gm22857 Ing2 ENSMUSG00000074357 Dctd Aadat ENSMUSG00000109797 Gm16178 Msmo1 Klhl2
ENSMUSG00000087266 Gm22018 Ints10 Pbx4 Cilp2 Tm6sf2 Nr2c2ap Ell ENSMUSG00000080058 Rab3a Mast3 Myo9b Haus8 Use1 Ankle1 Niban3 Tom1 Gm45822 Hmox1 1700092C02Rik Ednra Gypa Gm45538 Adgre5 Mir1199
ENSMUSG00000074215 Mri1 Rad23a Prdx2 Thsd8 Tnpo2 Orc6 ENSMUSG00000084895 Mylk3 Heatr3 ENSMUSG00000055968 Mir7071 Adcy7 Nkd1 Gm45504 ENSMUSG00000110216 Irx5 Ces1b Ces1c Gm45909 Ces1f Gm15889 Gm31036 Cfap263 Got2
Gm45887 Cmtm3 Terb1 Ces2b Ces2c ENSMUSG00000089748 ENSMUSG00000110479 Gm45725 Ces3b Ctcf Agrp Gm5914 Carmil2 Enkd1 4933405L10Rik Lcat Gm45900 Zfhx3 Marveld3 Fcsk Gcsh Pkd1l2 Cmip ENSMUSG00000110494 Usp10
ENSMUSG00000092329 Gm26971 Cox4i1 Emc8 Gm27021 Mthfsd ENSMUSG00000097097 Fbxo31 Gm37497 Cyba Pabpn1l Mir6396 Cbfa2t3 Rpl13 Sult5a1 Zfp276 Abcb10 2310022B05Rik Egln1 Tomm20 Gm17535 Cwf19l2 Yap1 Gm16833 Gm47334
Fam76b ENSMUSG00000059658 Olfm2 S1pr2 Icam4 Raver1 ENSMUSG00000086016 ENSMUSG00000111497 S1pr5 Gm48303 Carm1 Spc24 Angptl8 Epor Zfp810 Bbs9 Gm16164 Adamts15 Barx2 ENSMUSG00000111771 Gm38292 Gm27240 Gm25630 Chek1 Sc5d
A030010E16Rik Gm47231 Ddx6 ENSMUSG00000111264 Treh Bud13 Gm6980 Npat Atm Cul5 Gm16124 Ube2q2 Fbxo22 Nrg4 Tmem266 Rcn2 Lingo1 Prmt2ip Scamp5 Fam219b ENSMUSG00000097445 Clk3 Cyp11a1 9230112J17Rik Uaca
ENSMUSG00000052143 ENSMUSG00000088743 Glce Mir5133 ENSMUSG00000111232 Map2k5 Snapc5 Tipin ENSMUSG00000111092 Slc51b Mtfmt Dapk2 Herc1 Mir7241 C2cd4b ENSMUSG00000111043 Myo1e ENSMUSG00000111631 Mns1 Rfx7 Nedd4 Myo5a Gnb5 Gm48677 ENSMUSG00000109032
Gm47790 Elovl5 Gsta2 LOC118567730 Ddx43 ENSMUSG00000090724 Mto1 Col12a1 Gm20648 Irak1bp1 ENSMUSG00000111757 Rwdd2a Pgm3 9430037G07Rik Gm10634 Mthfsl ENSMUSG00000096191 Bcl2a1a Gm38091 ENSMUSG00000081520 Gm16262 Chst2 Gm37805 Pcolce2 Pxylp1
Slc25a36 ENSMUSG00000099491 Inhca Ackr4 Ppm1m Dusp7 Gm9917 Gm37436 Gm20661 Cdhr4 4921523L03Rik Qrich1 Mir425 Spink8 Nme6 ENSMUSG00000070282 Ccdc12 Lrrc2 4930520O04Rik Dync1li1 ENSMUSG00000098161 Golga4 Gm45897 Itga9 4930516B21Rik
Gm49427 Rpl14 ENSMUSG00000110730 Cck Ss18l2 Pomgnt2 ENSMUSG00000111873 Gm26797 Gm35549 Gm47140 ENSMUSG00000111163 Tmem158 Lars2 Gm2774 Ccr1 Ccr1l1 Akap4 2010204K13Rik Foxp3 Tfe3 Hdac6 Tbc1d25 B630019K06Rik Mid1ip1 Atp6ap2
Med14 Gm14634 Maob Gm14636 Jade3 Ndufb11 Rbm10 Zfp182 Slc6a14 Rpl39 C1galt1c1 Stag2 Gm37564 Apln Zdhhc9 Slc25a14 Rbmx2 Mbnl3 Gpc4 Hprt1 Cd40lg Arhgef6 F9 Cetn2 Nsdhl
Slc6a8 Avpr2 Naa10 Gdi1 Fam50a ENSMUSG00000015290 Slc10a3 Gab3 Mpp1 Prrg1 Cfap47 Fam90a1b Apoo Maged1 Ar Stard8 Gm14809 Pja1 Dlg3 Taf1 Pin4 Phka1 ENSMUSG00000098262 ENSMUSG00000081004 Gpr174
Mir361 Nap1l3 Tspan6 Trmt2b Armcx3 Armcx5 Rbm41 Col4a5 Gm8199 Gm15161 Mageh1 9530051G07Rik Klf8 Nbdy ENSMUSG00000109128 Gm4997 Prdx4 Eif1ax Adgrg2 Gm15201 Ctps2 ENSMUSG00000084689 Tceanc Sox17 Gm37587
Tcea1 Gm37225 Gm37791 Vxn Snord87 ENSMUSG00000054493 Rdh10 Gm7568 Il17a Khdc1a Kcnq5 Rims1 ENSMUSG00000102766 Mir30c-2 Gm27028 B3gat2 Fam135a Gm37580 Col9a1 Gm18443 ENSMUSG00000101514 Gm38173 Hs6st1 Mir6897 Neurl3
Ankrd23 ENSMUSG00000087589 ENSMUSG00000077939 Gm18828 Tmem131 ENSMUSG00000103531 Creg2 ENSMUSG00000097083 Il1r2 Gm37347 Gm38070 Gm17970 Il1rl1 Gm37623 Fhl2 Gm29157 ENSMUSG00000100764 Lrtm3 4930521E06Rik Col3a1 ENSMUSG00000105211 Col5a2 Gm18303 ENSMUSG00000101702 Gm28323
Myo1b Stat4 Gm5975 ENSMUSG00000100007 Mfsd6 Dnah7a ENSMUSG00000094013 Gm37370 Boll Gm36986 ENSMUSG00000104310 Spats2l Flacc1 Gm28803 Gm29017 Cdk15 ENSMUSG00000089276 Gm37977 ENSMUSG00000088973 ENSMUSG00000085965 Gm37198 Ctla4 Gm37039 Pard3b ENSMUSG00000100811
Gm37121 Gm13754 ENSMUSG00000086836 Map2 Gm37061 Vwc2l Abca12 ENSMUSG00000098697 Arpc2 Ctdsp1 Gm15841 Gm50472 Dnajb2 Des Gm28387 Acsl3 Utp14b Scg2 Gm19027 Gm37886 Gm29125 Gm38062 ENSMUSG00000065055 Tm4sf20 Gm29519
Mir6353 Pid1 Dner Sp110 Gm16094 Sp100 Gm17017 ENSMUSG00000064414 ENSMUSG00000094834 9930111H07Rik 4933407L21Rik Spata3 Nmur1 Gm37967 Alpi Ecel1 Gm38365 ENSMUSG00000095942 Ugt1a6b Gm15370 Gm29538 Arl4c ENSMUSG00000099848 C030007H22Rik Gm28199
Scly Espnl Erfe ENSMUSG00000100253 Ift54 Gm29101 Rnpepl1 5033417F24Rik Gm28086 Crocc2 Sned1 Mir6345 Gm37250 Atg4b Gal3st2c Gm37171 Gm19029 Rnf152 Gm17634 Serpinb2 Gm28867 Tfcp2l1 Gm3508 Inhbb Sctr
ENSMUSG00000083582 Nckap5 Gm37772 Tmem163 Map3k19 Lct Cd55 ENSMUSG00000085526 Il19 Il10 Gm25549 Gm37084 ENSMUSG00000089256 Nucks1 Slc45a3 Gm29103 Tmcc2 Lax1 Gm37368 Gm15851 Gm1627 Btg2 Gm38140 Chit1 Ppfia4
Mgat4e Syt2 Lgr6 Timm17a Gm37799 ENSMUSG00000104509 Nr5a2 ENSMUSG00000104118 Gm26930 ENSMUSG00000104145 Gm37632 ENSMUSG00000104291 Gm28556 Gm37080 2310009B15Rik ENSMUSG00000099808 Gm37423 Gm37718 Gm37777 Gm19136 Hmcn1 Gm29188 Gm37671 ENSMUSG00000102095 ENSMUSG00000103238
1700025G04Rik Gm38238 Gm15479 Apobec4 Gm38009 Gm28286 Xpr1 Soat1 Ralgps2 Tnr Gm37529 Gm37052 Gm23212 Tnfsf4 Fasl Fmo4 Fmo3 Gm22671 ENSMUSG00000092188 Selp Gm26685 Tbx19 Adcy10 Gm38325 Gm18407
Gm16565 Gm37856 Gm37469 Pou2f1 Gm26665 Gm36980 Gm37502 Olfml2b Fcgr2b ENSMUSG00000099119 Gm9765 Gm37450 Gm37981 Gm37010 ENSMUSG00000088291 Cd84 Nhlh1 Pea15a Atp1a2 Ifi206 Ifi209 ENSMUSG00000102603 Or6k6 Or6k2 Gm26104
Gm37519 Gm37306 Kif26b Smyd3 Cdc42bpa ENSMUSG00000104520 Stum Gm37267 ENSMUSG00000085563 Gm37431 ENSMUSG00000054135 Gm23690 Gm37258 Enah Vmn1r1 ENSMUSG00000102234 Capn8 Gm37516 Gm37223 ENSMUSG00000104419 Gm38268 ENSMUSG00000104394 Esrrg Cenpf Ptpn14
Gm38161 Garin4 Gm37168 Gm37688 Rcor3 G0s2 Gm37650 4930503O07Rik Mir3962 Gm37027 ENSMUSG00000099208 Iyd Myct1 Ppil4 Mir5104 Gm24374 ENSMUSG00000111165 Gm26674 Epm2a Gm22546 Gm23044 Gm32172 Gm48844 Gm20125 Gm47770
Gm4922 Tnfaip3 Ifngr1 Slc35d3 Gm48651 Gm26577 Myb Gm33619 4930455C13Rik Aldh8a1 Gm23839 Gm26581 Gm26528 ENSMUSG00000097352 Slc2a12 Rps12 Gm23130 Gm15271 Ccn2 Gm40617 ENSMUSG00000112803 ENSMUSG00000088978 ENSMUSG00000112797 Gm18507 Gm47834
ENSMUSG00000088600 ENSMUSG00000110744 Calhm5 Gm26564 Hdac2 Gm31378 Fyn Rev3l Mfsd4b2 Mettl24 ENSMUSG00000111576 Gm32411 ENSMUSG00000111131 ENSMUSG00000086434 ENSMUSG00000086428 Gm26464 Gm29245 Cd24a 1700027J07Rik 4933404K13Rik ENSMUSG00000075162 D030045P18Rik ENSMUSG00000112766 ENSMUSG00000112843 Cep85l
Gm47641 Gm20597 Gm47917 Gm48053 ENSMUSG00000111988 Hsf2 4930467K11Rik Smpdl3a Gm18042 Sh3rf3 ENSMUSG00000055958 Gm23223 ENSMUSG00000091184 Chst3 Tbata D830039M14Rik Gm28447 Aifm2 Tspan15 Dna2 Pbld1 Mypn ENSMUSG00000112267 Reep3 Gm32255
Zfp365 Gm40685 Cdk1 Gm48036 Ggt5 Zfp280b Slc5a4a Gm16240 Ftcd Pcbp3 ENSMUSG00000112612 Adarb1 Gm49325 Krtap12-21 Krtap10-30 Trpm2 Pfkl ENSMUSG00000112662 Trappc10 ENSMUSG00000112433 ENSMUSG00000064317 ENSMUSG00000055704 Gm47015 Palm Gm48495
Misp Gm17134 Prtn3 Abca7 Polr2e Ndufs7 Adamtsl5 Gm29093 Btbd2 Amh Tmprss9 Gng7 Zbtb7a Atcay Zfr2 Matk Pip5k1c Tbxa2r Gm16104 Nfic Celf5 Ankrd24 Gm10778 Gm4799 ENSMUSG00000112084
ENSMUSG00000090200 Gm40723 1500009L16Rik ENSMUSG00000111514 Ckap4 ENSMUSG00000112326 4930486F22Rik Gm19989 Pah Amdhd1 Snrpf 4933408J17Rik Ntn4 Fgd6 Vezt Gm49628 Gm48868 Nudt4 Gm24433 ENSMUSG00000094523 ENSMUSG00000094249 Gm8601 ENSMUSG00000080347 Gm33981 Gm8633
Gm37631 ENSMUSG00000111923 Gm20110 ENSMUSG00000112737 Lin7a Otogl Rpl6l Gm17849 Gm28592 Gm20758 Tph2 Tmem19 ENSMUSG00000112822 Yeats4 Gm48772 ENSMUSG00000112081 4933411E08Rik Gm37852 Gm47958 Il22 ENSMUSG00000112402 ENSMUSG00000112683 Gm47009 Hmga2 Lemd3
Gm50454 Srgap1 Sros1 Mir8104 Mirlet7i Usp15 ENSMUSG00000099088 Gm4129 Gm47862 Gm9111 Atp23 Gm30539 Avil Agap2 Dctn2 Inhbe Gm23819 ENSMUSG00000086499 Tac2 Rdh1 Rdh16f2 Gm23182 Pmel Mmp19 Gdf11
ENSMUSG00000112195 ENSMUSG00000081208 ENSMUSG00000082658 Eif4enif1 ENSMUSG00000088519 Gm24013 ENSMUSG00000084170 Mir3060 Castor1 Gm11958 ENSMUSG00000065627 Gm11032 Kremen1 Gm11967 Gm11979 Igfbp1 Gm11992 Sun3 ENSMUSG00000103828 Gm12034 Gm12047 ENSMUSG00000085167 ENSMUSG00000086439 ENSMUSG00000032985 Ccdc85a
Ccdc88a Gm12088 Gm12092 Cimip6 Gm12104 Gm12102 Nprl3 Hbq1b Ubtd2 Efcab9 Fgf18 ENSMUSG00000085240 4930469K13Rik Insyn2b ENSMUSG00000085090 ENSMUSG00000081571 ENSMUSG00000080749 ENSMUSG00000045877 Il12b 4930597A21Rik Gm37312 Itk Timd5 Cdk2ap1rt Or2v2
Or2y1f ENSMUSG00000080487 Gm12194 Grm6 Gm12660 Zfp454 Gm12661 ENSMUSG00000072982 Clk4 Msantd5l Col23a1 Hnrnpab N4bp3 D930048N14Rik Gm39822 Tcf7 Gm17334 ENSMUSG00000082271 Slc22a21 Meikin ENSMUSG00000086460 Faxdc2 Sh3bp5l Lypd8 Trim58
Cfap144 Gm12259 Zfp39 ENSMUSG00000086063 Btnl10 Rnf187 2310033P09Rik Nlrp3 ENSMUSG00000108457 Mir6921 ENSMUSG00000098349 Map2k3os Grap Adora2b ENSMUSG00000081340 ENSMUSG00000077457 Gm12281 ENSMUSG00000086674 Map2k4 Gm12298 ENSMUSG00000087058 ENSMUSG00000089599 Arhgef15 Pfas Alox8
ENSMUSG00000087003 Kcnab3os Senp3 Tnfsfm13 Tnfsf12 Zbtb4 Fgf11 Spem3 Slc2a4 Slc16a11 Slc16a13 Mir195a Mir497b Mir497 Pelp1 Gm12315 Kif1c Inca1 Rabep1 Nlrp1b Aipl1 Slc13a5 ENSMUSG00000086951 Smtnl2 Atp2a3
Tax1bp3 Emc6 Aspa Rtn4rl1 ENSMUSG00000106179 Serpinf1 Mir3971 Inpp5k Gm16075 Liat1 Rflnb Tmigd1 Efcab5 Coro6 ENSMUSG00000077442 Slc46a1 Sarm1 Nos2 Nf1 ENSMUSG00000070354 Evi2a Rab11fip4os1 Rab11fip4os2 Atad5 Rhbdl3
C030013C21Rik Ccl12 ENSMUSG00000082726 Slfn1 Slfn4 Slfn3 Slfn14 Ccl5 Ccl6 Ccl3 Ccl4 Acaca Lhx1 Gm11431 ENSMUSG00000088136 Mir5110 Tbx2 2610027K06Rik Mir21a Tspoap1 Mpo ENSMUSG00000018378 ENSMUSG00000108634 Ccdc182 Msi2
Dgke Dgkeos Tob1 Ankrd40 Abcc3 Spata20 Mycbpap Chad Col1a1 Dlx4 Nxph3 ENSMUSG00000099107 ENSMUSG00000099133 Hoxb8 Gm11537 Copz2 Mir152 ENSMUSG00000087117 Sp6 Mir8103 Pcgf2 Spmap1 B230217C12Rik Arl5c Gm11629
Ppp1r1b Grb7 Zpbp2 Gm22059 Thra Krt24 Krt23 Krtap2-4 Krtap4-25 Krt16 Jup Nt5c3b Wnk4 ENSMUSG00000085594 Mpp3 Asb16 Atxn7l3 Fam171a2 Itga2b ENSMUSG00000084375 ENSMUSG00000086162 Dcakd Spata32 Arhgap27os3 ENSMUSG00000085733
Rprml Wnt9b Gm11661 Gm22000 Itgb3 Kcnh6 Gh Icam2 ENSMUSG00000083356 Mir7223 ENSMUSG00000082544 Gm11675 Cog1 Gm11736 1700025D23Rik 4932435O22Rik Rpl38 Btf3-ps13 Cd300c2 Cd300ld3 Fads6 Ush1g Otop2 Trim80 Trim47
Cdk3 Galr2 Sphkos Aanat ENSMUSG00000098792 Gm11731 Sec14l1 Pgs1 Gm11748 Cbx4 Gm11752 Endov A930037H05Rik Rptor Aatk Cep131 Actg1 ENSMUSG00000093264 Mir6935 Npb Fasn Foxk2 Zfp750 Ptchd3 Gm15643
Dnmt3aos Gm48001 Adcy3 Hs1bp3 ENSMUSG00000111889 Gm48076 Gm47391 Wdr35 7420701I03Rik 4930511A02Rik Gm47833 ENSMUSG00000113009 ENSMUSG00000113283 Gm48479 Gm18114 Gm48290 Hpcal1 1700030C10Rik Asap2 Ywhaq Gm9318 Mboat2 2900060N12Rik Gm17746 Gm47733
Gm29968 ENSMUSG00000113616 Mir6937 Gm48905 ENSMUSG00000092653 Fam110c Lamb1 Dld Gm48809 ENSMUSG00000112865 Polr1f ENSMUSG00000052376 9130015A21Rik Tspan13 ENSMUSG00000105215 Gm18939 Gm47375 ENSMUSG00000113370 Gm47012 Gm15902 Gm48508 Prkd1 Akap6 Egln3 ENSMUSG00000096214
ENSMUSG00000095590 Gm27014 Gm24296 Srp54c Gm2446 Gm49376 ENSMUSG00000112348 Foxa1 Clec14a Trappc6b Pnn Fancm Gm47870 Klhdc2 Vcpkmt L2hgdh Dmac2l Cdkl1 Atl1 Map4k5 Nin ENSMUSG00000114005 Dact1 Gm7985 ENSMUSG00000113143
Dhrs7l Gm34016 Gm48823 Kcnh5 Ppp2r5e Syne2 ENSMUSG00000112784 Ppp1r36 ENSMUSG00000073000 ENSMUSG00000088356 Gm48196 ENSMUSG00000088822 Gm48780 Rdh12 Dcaf5 Smoc1 Gm49654 Map3k9 ENSMUSG00000113303 Pcnx1 Gm5435 ENSMUSG00000102029 Gm3791 Gm47943 Acot4
ENSMUSG00000113475 Acot5 Acot6 Bbof1 Gm48709 Prox2 Gm46369 Vash1 ENSMUSG00000091942 ENSMUSG00000088403 Tmed8 Samd15 Gm18625 ENSMUSG00000080680 Gm40538 Gm47984 Gm47394 ENSMUSG00000111885 Spata7 Gm47116 3300002A11Rik Gm47139 1700064M15Rik Gm49703 Gm53034
Fbln5 Gm20702 Rin3 Gm45777 Ifi27l2b Gsc ENSMUSG00000114826 Dicer1 Clmn Gm47650 Gm47672 D430019H16Rik ENSMUSG00000087854 Gskip Gm34220 Yy1 Slc25a47 ENSMUSG00000112940 Zfp839 ENSMUSG00000114110 Cdc42bpb Exoc3l4 Trmt61a Klc1 Gm19195
ENSMUSG00000113088 Aspg Kif26a Siva1 Mir6939 Zbtb42 Cep170b ENSMUSG00000113830 ENSMUSG00000097476 Pacs2 Mta1 ENSMUSG00000096670 Ighv14-3 Ighv9-1 Ighv9-2 Ighv5-21 ENSMUSG00000102524 ENSMUSG00000105438 Ighv1-5 ENSMUSG00000098357 ENSMUSG00000076688 Ighv8-3 Ighv8-6 ENSMUSG00000104452 Ighv1-58
ENSMUSG00000102313 ENSMUSG00000102332 ENSMUSG00000099299 ENSMUSG00000106325 ENSMUSG00000095170 ENSMUSG00000106077 ENSMUSG00000076731 ENSMUSG00000106601 ENSMUSG00000096074 ENSMUSG00000091087 ENSMUSG00000096150 Vipr2 Gm48079 Ncapg2 D430020J02Rik Rapgef5 Gm18955 2810429I04Rik Gm48838 Tasor2 Akr1c12 Akr1c20 Larp4b Gm48888 Gm47021
ENSMUSG00000084734 AW209491 Mir466i Trgv7 Trgj3 Trgj2 Gm47806 ENSMUSG00000085331 H4c17 ENSMUSG00000105256 Vmn1r197 Btn1a1 H3c8 ENSMUSG00000105109 ENSMUSG00000087173 Slc17a1 Slc17a4 Scgn Gm23340 Nrsn1 ENSMUSG00000113216 Gm47259 Mboat1 Gm23206 Hus1b
Gm11376 ENSMUSG00000087220 ENSMUSG00000087276 Serpinb6e 1110046J04Rik Tubb2a ENSMUSG00000088573 Gm47127 Gm47157 Gm48626 Gm48706 Ppp1r3g Gm48767 F13a1 Gm47709 Gm47711 Gm40915 Gm49350 ENSMUSG00000114638 ENSMUSG00000114866 Gm47352 Gm26688 Mak Gm26877 Gm48571
Gm48570 Gm15813 Mcur1 Cd83 Gm27007 Gm34276 Gm47460 Ninj1 Bicd2 Tes3-ps Omd ENSMUSG00000091383 ENSMUSG00000106200 Shc3 ENSMUSG00000065771 Gm48548 Unc5a Rab24 Pdlim7 Txndc15 Macroh2a1 Slc25a48 Il9 Mir874 Hnrnpa0
Gm47918 Rpl13-ps2 Gm34558 Gm48397 Zfp808 Zfp1008 ENSMUSG00000095020 Platr25 Gm48812 Aopep Gm47587 Gm47586 ENSMUSG00000102282 ENSMUSG00000113459 Ercc6l2 1810034E14Rik Gm4811 Fastkd3 Mtrr Lpcat1 Tert Slc12a7 ENSMUSG00000113923 ENSMUSG00000090004 Gm46430
ENSMUSG00000077337 Gm23319 ENSMUSG00000089827 Polr3g Mblac2 Cetn3 ENSMUSG00000097793 Hapln1 Vcan Homer1 Gm15907 Otp Gm48349 Gm16243 Gm50469 Gm48133 Gm48138 1700029F12Rik Arhgef28 ENSMUSG00000092116 ENSMUSG00000062461 Gm35215 Map1b Gm26559 Serf1
ENSMUSG00000097022 Gm48596 Gm24261 Ccnb1 Slc30a5 Gm29502 ENSMUSG00000047643 ENSMUSG00000084860 Rnf180 Gm48457 3830408C21Rik Gm48684 Zswim6 Smim15 ENSMUSG00000114775 ENSMUSG00000114307 Gm38397 Mier3 ENSMUSG00000086092 Il31ra Gm3226 Plpp1 Mir449c Cdc20b Mir449a
Mir449b Esm1 ENSMUSG00000114659 ENSMUSG00000114715 A430090L17Rik Fst Parp8 Anxa2r2 Gm2897 ENSMUSG00000090465 Gm10406 Gm5797 Abhd6 Pxk ENSMUSG00000114532 Fam3d Gm41096 Gm11100 Gm48857 Il3ra ENSMUSG00000114476 Gm47743 Gm31517 Gm8517 Ngly1
Gm47797 Rarb Gm48162 ENSMUSG00000035129 ENSMUSG00000114224 Gm2244 Nid2 Mss51 ENSMUSG00000095087 Camk2g Gm30108 Vdac2 Comtd1 A430057M04Rik ENSMUSG00000114352 Zfp503 Gm47907 ENSMUSG00000114288 ENSMUSG00000114232 Gm47921 ENSMUSG00000104183 Zcchc24 Gm7565 Hesx1 Ccdc66
Gm25697 Gm18398 Lrtm1 Stimate ENSMUSG00000046005 ENSMUSG00000115120 Gm15512 ENSMUSG00000115745 Mapk8 Anxa8 Gm49129 Gm30556 Npy4r Gm17110 Ldb3 A930038B10Rik Sh2d4b Txndc16 Gpr137c Gm48933 ENSMUSG00000115410 Gm24378 Lgals3 Ktn1 Gm35360
ENSMUSG00000021846 Tmem260 4930572G02Rik Rpl19-ps3 Gm48936 Gm48940 Pip4p1 Ndrg2 Tppp2 Gm49076 Gm23758 Trav9n-1 Trav6n-6 Trav11n Trav8n-2 Trav6-3 Trav13-5 Trav22 Trdv2-2 Gm43647 Trdj2 Trdv5 Traj49 Traj46 Traj45
Traj47 Traj30 Traj29 Traj11 Traj7 Traj6 Traj5 Or6e1 Mir686 Cebpe Gm49130 ENSMUSG00000072492 Gm23596 Dhrs1 Nop9 Ltb4r1 Nynrin ENSMUSG00000114345 Gjb6 ENSMUSG00000090881 Gm27010 ENSMUSG00000098914 Gm18146 Defb42 Gata4
Fam167a Xkr6 ENSMUSG00000090785 9630015K15Rik Gm26225 Gm48433 Scara5 ENSMUSG00000088737 Gm20667 ENSMUSG00000114621 Tnfrsf10b Egr3 Pdlim2 Gm4240 Piwil2 ENSMUSG00000077577 Gm4606 Gm49131 Itm2b Lrch1 Zc3h13 Gm25517 Gm30246 ENSMUSG00000115637 Rgcc
Kbtbd7 Kbtbd6 Cnmd Gm49053 9630013A20Rik Klf12 Gm49237 Gm23538 ENSMUSG00000088971 ENSMUSG00000114980 ENSMUSG00000115548 Gm48972 Gm31072 1700100I10Rik Mir17hg Gpc5 Mir6241 Dzip1 Gm49768 Oxgr1 Gm33299 Timm8a2 Gm6254 Gm9399 Ccdc152
ENSMUSG00000077737 Gm20957 Gm49095 ENSMUSG00000088749 ENSMUSG00000115591 Gm49247 Ranbp3l Ugt3a1 Gm10389 Gm29742 Rxfp3 Adamts12 1700047G03Rik ENSMUSG00000115017 Gm49240 Pdzd2 Gm38341 ENSMUSG00000051237 Gm5468 ENSMUSG00000115204 Mir7212 Otulin Otulinl ENSMUSG00000115161 ENSMUSG00000115012
4930430F21Rik Ankrd33b Gm49300 ENSMUSG00000068964 Gm49215 4930592A05Rik Gm49091 Rpl30 ENSMUSG00000115345 Mir599 Mir875 Fbxo43 Polr2k Gm34093 Ankrd46 ENSMUSG00000115127 Gm49282 Gm49311 Gm35019 Gm49314 Gm41307 Fzd6 ENSMUSG00000097875 Rims2 Gm49254
Sybu Aard Ext1 ENSMUSG00000115200 Klhl38 Sqle Gm7708 Gm7086 Gm24696 Gm18154 Myc Gm22521 Sla Ccn4 ENSMUSG00000091412 Ndrg1 Slc45a4 Arc Lynx1 ENSMUSG00000100880 Gm29126 Ly6a Gm28069 Gm3454 Gm9568
Gsdmd Mroh6 Naprt ENSMUSG00000089396 Puf60 Grina ENSMUSG00000115946 Hgh1 Tssk5 Scrt1 Catsperq Gm35933 Gm49411 Apol7a Apol8 Gm22107 ENSMUSG00000099059 Card10 Cdc42ep1 Sh3bp1 Gm49510 ENSMUSG00000084864 Pdxp Kcnj4 Gtpbp1
Cbx6 Npcd Gm49412 Rpl3 ENSMUSG00000105167 Gm24204 A430088P11Rik Gm49406 Chadl ENSMUSG00000116157 Desi1 Wbp2nl ENSMUSG00000076395 Cyp2d10 ENSMUSG00000098722 Cyp2d26 Gm29019 ENSMUSG00000115925 Rtl6 Atxn10 Celsr1 Gm49472 Mapk12 Mapk11 Sbf1
ENSMUSG00000118456 ENSMUSG00000115952 ENSMUSG00000097068 Yaf2 9430014N10Rik ENSMUSG00000115699 Arid2 ENSMUSG00000093529 Gm41392 ENSMUSG00000087397 Ccdc184 Snora2b Gm29331 Spats2 Gm17349 ENSMUSG00000115938 Fam186a Dip2b Bin2 Acvr1b AU021063 Nr4a1 ENSMUSG00000105899 Krt77 Spryd3
Csad Itgb7 Npff Nfe2 Zfp174 Coro7 Nmral1 Gm15835 Ppl Sec14l5 Usp7 Atf7ip2 Gm26822 Gm49960 ENSMUSG00000089207 Gm18334 Pkp2 Spag6l ENSMUSG00000096434 Hic2 Gm49573 ENSMUSG00000088993 Aifm3 Lrrc74b Gm18335
ENSMUSG00000116936 ENSMUSG00000116777 Vpreb1b 2510002D24Rik Gm28539 Gm20615 Dvl3 Camk2n2 Clcn2 Vps8 ENSMUSG00000084511 Dgkg Ahsg ENSMUSG00000087979 Gm15746 Gm31814 AU015336 ENSMUSG00000092545 Gm32312 Mb21d2 Atp13a5 Gm26569 Lrrc15 Atp13a3 Fam43a
